# monoatomic anion transmembrane transport

Organism: Saccharomyces cerevisiae S288C
Source: Gene Ontology annotations
Aspect: biological process
Evidence codes: IEA electronic annotation

The process in which a monoatomic anion is transported across a membrane. Monatomic anions (also called simple anions) are negatively charged ions consisting of exactly one atom.

Genes annotated directly (2):
- POR1 (porin POR1): involved in, IEA
- POR2 (putative porin POR2): involved in, IEA

Further genes annotated to more specific terms (7):
- FEX1 (fluoride transporter)
- FEX2 (fluoride transporter)
- GEF1 (Gef1p)
- SUL1 (sulfate permease)
- SUL2 (sulfate permease)
- VHC1 (Vhc1p)
- YCR023C (uncharacterized protein)

Identifier: GO:0098656
Synonyms: anion transmembrane transport
Parent terms: is a monoatomic anion transport; is a monoatomic ion transmembrane transport
Child terms with annotated genes: chloride transmembrane transport (5); fluoride transmembrane transport (2)
